abnormal embryonic neuroepithelial cell proliferation
Mus musculus (genes given as human orthologs), Harmonizome dataset MPO Gene-Phenotype Associations

any anomaly in the ability of the cells of the embryonic neuroepithelium to undergo expansion by cell division (Mammalian Phenotype Ontology, MP_0012704)

Link: http://www.informatics.jax.org/searches/Phat.cgi?id=MP:0012704
Set type: phenotype
Association: gene-phenotype associations from phenotyping studies of knockout mice
Measurement: association by various assays depending on phenotype

Genes (10):
- AMBRA1 (autophagy and beclin 1 regulator 1)
- CNBP (CCHC-type zinc finger nucleic acid binding protein)
- LEP (leptin)
- LMO4 (LIM domain only 4)
- NODAL (nodal growth differentiation factor)
- OVOL2 (ovo like zinc finger 2)
- RAD54L2 (RAD54 like 2)
- SCUBE1 (signal peptide, CUB domain and EGF like domain containing 1)
- TCOF1 (treacle ribosome biogenesis factor 1)
- TP53BP2 (tumor protein p53 binding protein 2)
